PMC6656886-41598 2019 47077 MOESM3 ESM.xlsx-up-Gene Name
Homo sapiens, Enrichr library Rummagene signatures

Study: PMC6656886
Set type: gene sets mined from supplementary tables of open-access papers
Resource: https://rummagene.com/

Labelled up (31):
ANK1, ASH2L, ASXL2, ATP23, BTAF1, CCNB1, CCZ1, CCZ1B, CUL4A, DAP3, DENND1A, HADHB, HMMR, LUC7L3, MFSD11, NBAS, PASK, PHC3, PHLPP2, PICALM, RAB2B, RGS10, RMND5A, SLBP, TFRC,
TNIK, UBAP2, URI1, WDR1, YAF2, YES1
